Organism: Homo sapiens
Source: miEAA, GO Annotations indirect mature

microRNAs (115):
- hsa-let-7a-5p
- hsa-let-7c-3p
- hsa-let-7e-5p
- hsa-miR-103a-3p
- hsa-miR-105-5p
- hsa-miR-122-5p
- hsa-miR-1238-3p
- hsa-miR-124-3p
- hsa-miR-1251-5p
- hsa-miR-1252-3p
- hsa-miR-1252-5p
- hsa-miR-126-3p
- hsa-miR-1277-5p
- hsa-miR-128-1-5p
- hsa-miR-128-3p
- hsa-miR-130b-5p
- hsa-miR-132-3p
- hsa-miR-139-5p
- hsa-miR-148a-3p
- hsa-miR-148b-3p
- hsa-miR-149-3p
- hsa-miR-152-3p
- hsa-miR-1537-3p
- hsa-miR-154-3p
- hsa-miR-154-5p
- hsa-miR-155-5p
- hsa-miR-15a-5p
- hsa-miR-16-1-3p
- hsa-miR-16-5p
- hsa-miR-181a-5p
- hsa-miR-183-3p
- hsa-miR-183-5p
- hsa-miR-186-5p
- hsa-miR-190a-3p
- hsa-miR-192-5p
- hsa-miR-200b-3p
- hsa-miR-202-3p
- hsa-miR-204-5p
- hsa-miR-208a-5p
- hsa-miR-208b-5p
- hsa-miR-21-5p
- hsa-miR-215-5p
- hsa-miR-218-5p
- hsa-miR-22-3p
- hsa-miR-221-3p
- hsa-miR-224-3p
- hsa-miR-26a-5p
- hsa-miR-26b-5p
- hsa-miR-29b-3p
- hsa-miR-29c-3p
- hsa-miR-30a-5p
- hsa-miR-31-5p
- hsa-miR-3124-3p
- hsa-miR-3187-3p
- hsa-miR-335-5p
- hsa-miR-33a-3p
- hsa-miR-34a-5p
- hsa-miR-3646
- hsa-miR-372-5p
- hsa-miR-374a-5p
- hsa-miR-3924
- hsa-miR-410-3p
- hsa-miR-4264
- hsa-miR-4307
- hsa-miR-4427
- hsa-miR-4435
- hsa-miR-4452
- hsa-miR-4453
- hsa-miR-4529-5p
- hsa-miR-4538
- hsa-miR-4635
- hsa-miR-4680-3p
- hsa-miR-4701-5p
- hsa-miR-4753-3p
- hsa-miR-4762-3p
- hsa-miR-4768-5p
- hsa-miR-4797-3p
- hsa-miR-487b-3p
- hsa-miR-491-5p
- hsa-miR-495-3p
- hsa-miR-5011-5p
- hsa-miR-5092
- hsa-miR-514a-3p
- hsa-miR-514b-3p
- hsa-miR-516a-3p
- hsa-miR-5187-3p
- hsa-miR-522-3p
- hsa-miR-526b-5p
- hsa-miR-548s
- hsa-miR-5571-5p
- hsa-miR-5688
- hsa-miR-578
- hsa-miR-580-5p
- hsa-miR-588
- hsa-miR-6083
- hsa-miR-6124
- hsa-miR-624-3p
- hsa-miR-628-3p
- hsa-miR-651-3p
- hsa-miR-6780a-3p
- hsa-miR-6833-3p
- hsa-miR-6844
- hsa-miR-6873-3p
- hsa-miR-6881-3p
- hsa-miR-7-5p
- hsa-miR-7109-3p
- hsa-miR-7111-3p
- hsa-miR-7158-5p
- hsa-miR-7705
- hsa-miR-7853-5p
- hsa-miR-8064
- hsa-miR-8485
- hsa-miR-92a-3p
- hsa-miR-940
- hsa-miR-95-5p

microRNA set: Wnt signaling pathway involved in midbrain dopaminergic neuron differentiation (GO:1904953)
